GO term: cGMP-dependent protein kinase activity
Species: Canis lupus familiaris
Database: Gene Ontology annotations
Description: cGMP dependent catalysis of the reaction: ATP + a protein = ADP + a phosphoprotein.
Identifier: GO:0004692
Parent terms: is a cyclic nucleotide-dependent protein kinase activity
Aspect: molecular function
Evidence codes: IEA electronic annotation

Genes annotated directly (2):
- PRKG1 (protein kinase cGMP-dependent 1): enables, IEA
- PRKG2 (protein kinase cGMP-dependent 2): enables, IEA
